Colwellia psychrerythraea 34H: curated Gene Ontology annotations
Source: UniProt-GOA
Evidence codes: EXP inferred from experiment; ISS sequence or structural similarity

rRNA processing (biological process, GO:0006364)
- rnt (Ribonuclease T): involved in, ISS PMID:12050169

ribosome biogenesis (biological process, GO:0042254)
- CPS_3215 (ATP-dependent RNA helicase SrmB): involved in, ISS PMID:12787353

tRNA 3'-end processing (biological process, GO:0042780)
- rnt: involved in, ISS PMID:12050169

trans-L-3-hydroxyproline dehydratase activity (molecular function, GO:0050346)
- lhpH (Trans-3-hydroxy-L-proline dehydratase): enables, EXP PMID:24649405

transaldolase activity (molecular function, GO:0004801)
- tal (Transaldolase): enables, ISS

cytoplasm (cellular component, GO:0005737)
- sdhE (FAD assembly factor SdhE): located in, ISS
